Organism: Homo sapiens
Source: miEAA, GO Annotations indirect mature

microRNAs (28):
hsa-miR-5001-3p, hsa-miR-4772-3p, hsa-miR-6807-5p, hsa-miR-744-5p, hsa-miR-10b-3p, hsa-miR-4647, hsa-miR-335-5p, hsa-miR-16-1-3p, hsa-miR-4662b, hsa-miR-5571-5p, hsa-miR-92a-3p, hsa-miR-155-3p, hsa-miR-4426, hsa-miR-4279, hsa-miR-125b-5p, hsa-miR-7160-5p, hsa-miR-26b-5p, hsa-miR-375-3p, hsa-miR-3978, hsa-miR-7162-3p, hsa-miR-135a-5p, hsa-miR-498-5p, hsa-miR-7854-3p, hsa-miR-6823-3p, hsa-miR-2114-3p,
hsa-miR-135b-5p, hsa-miR-154-5p, hsa-miR-6134

microRNA set: fibroblast activation (GO:0072537)
